Alpha-Thalassemia
Homo sapiens, Enrichr library Rare Diseases GeneRIF Gene Lists

Set type: genes associated with a disease
Resource: https://www.ncbi.nlm.nih.gov/gene/about-generif

Genes (135):
- IFNL3 (interferon lambda 3)
- PALLD (palladin, cytoskeletal associated protein)
- NOS3 (nitric oxide synthase 3)
- MEFV (MEFV innate immunity regulator, pyrin)
- HBG1 (hemoglobin subunit gamma 1)
- PRF1 (perforin 1)
- TERC (telomerase RNA component)
- SEC23B (SEC23 homolog B, COPII component)
- ARHGAP26 (Rho GTPase activating protein 26)
- HBZ (hemoglobin subunit zeta)
- NOS2 (nitric oxide synthase 2)
- RIT1 (Ras like without CAAX 1)
- HFE (homeostatic iron regulator)
- ALK (ALK receptor tyrosine kinase)
- FLT4 (fms related receptor tyrosine kinase 4)
- BACH1 (BTB domain and CNC homolog 1)
- MECP2 (methyl-CpG binding protein 2)
- COL4A5 (collagen type IV alpha 5 chain)
- EPO (erythropoietin)
- CBL (Cbl proto-oncogene)
- GDF11 (growth differentiation factor 11)
- STEAP3 (STEAP3 metalloreductase)
- TERT (telomerase reverse transcriptase)
- H3-3A (H3.3 histone A)
- HBS1L (HBS1 like translational GTPase)
- CEBPA (CCAAT enhancer binding protein alpha)
- IL1B (interleukin 1 beta)
- VCAM1 (vascular cell adhesion molecule 1)
- HBA2 (hemoglobin subunit alpha 2)
- HBBP1 (hemoglobin subunit beta pseudogene 1)
- PTEN (phosphatase and tensin homolog)
- MACROH2A1 (macroH2A.1 histone)
- NAMPT (nicotinamide phosphoribosyltransferase)
- POU2F1 (POU class 2 homeobox 1)
- EDN1 (endothelin 1)
- PF4 (platelet factor 4)
- DAXX (death domain associated protein)
- PGF (placental growth factor)
- INHBA (inhibin subunit beta A)
- GSTP1 (glutathione S-transferase pi 1)
- IDH1 (isocitrate dehydrogenase (NADP(+)) 1)
- HBG2 (hemoglobin subunit gamma 2)
- CHGB (chromogranin B)
- ADCY6 (adenylate cyclase 6)
- ARID1B (AT-rich interaction domain 1B)
- CANT1 (calcium activated nucleotidase 1)
- UGT1A1 (UDP glucuronosyltransferase family 1 member A1)
- PKD1 (polycystin 1, transient receptor potential channel interacting)
- FCGR2A (Fc gamma receptor IIa)
- F2 (coagulation factor II, thrombin)
- ABO (ABO, alpha 1-3-N-acetylgalactosaminyltransferase and alpha 1-3-galactosyltransferase)
- COL1A1 (collagen type I alpha 1 chain)
- NOTCH2 (notch receptor 2)
- GATA1 (GATA binding protein 1)
- HSPA4 (heat shock protein family A (Hsp70) member 4)
- TALDO1 (transaldolase 1)
- HBA1 (hemoglobin subunit alpha 1)
- PMM2 (phosphomannomutase 2)
- CR1 (complement C3b/C4b receptor 1 (Knops blood group))
- ATRX (ATRX chromatin remodeler)
- NPPB (natriuretic peptide B)
- HBQ1 (hemoglobin subunit theta 1)
- NOTCH1 (notch receptor 1)
- CDKN2A (cyclin dependent kinase inhibitor 2A)
- H3-3B (H3.3 histone B)
- CXCL8 (C-X-C motif chemokine ligand 8)
- MTOR (mechanistic target of rapamycin kinase)
- MIR210 (microRNA 210)
- MUC1 (mucin 1, cell surface associated)
- HBD (hemoglobin subunit delta)
- ANK2 (ankyrin 2)
- PARP1 (poly(ADP-ribose) polymerase 1)
- TSC2 (TSC complex subunit 2)
- RETN (resistin)
- TNF (tumor necrosis factor)
- TLR2 (toll like receptor 2)
- CD36 (CD36 molecule (CD36 blood group))
- MED12 (mediator complex subunit 12)
- TSPYL1 (TSPY like 1)
- HBB (hemoglobin subunit beta)
- INHA (inhibin subunit alpha)
- APOL1 (apolipoprotein L1)
- KCNN4 (potassium calcium-activated channel subfamily N member 4)
- MTHFR (methylenetetrahydrofolate reductase)
- HIF1A (hypoxia inducible factor 1 subunit alpha)
- KLF1 (KLF transcription factor 1)
- RUNX1 (RUNX family transcription factor 1)
- G6PD (glucose-6-phosphate dehydrogenase)
- UNC13D (unc-13 homolog D)
- PIK3CA (phosphatidylinositol-4,5-bisphosphate 3-kinase catalytic subunit alpha)
- EIF5A (eukaryotic translation initiation factor 5A)
- BRAF (B-Raf proto-oncogene, serine/threonine kinase)
- CD40LG (CD40 ligand)
- RHCE (Rh blood group CcEe antigens)
- GATA5 (GATA binding protein 5)
- TAF9 (TATA-box binding protein associated factor 9)
- SPTA1 (spectrin alpha, erythrocytic 1)
- FLT1 (fms related receptor tyrosine kinase 1)
- HP (haptoglobin)
- FOXC2 (forkhead box C2)
- CHGA (chromogranin A)
- ZHX2 (zinc fingers and homeoboxes 2)
- BCL11A (BCL11 transcription factor A)
- AHSP (alpha hemoglobin stabilizing protein)
- SP100 (SP100 nuclear body protein)
- TFR2 (transferrin receptor 2)
- CAP1 (cyclase associated actin cytoskeleton regulatory protein 1)
- SHOC2 (SHOC2 leucine rich repeat scaffold protein)
- NEXMIF (neurite extension and migration factor)
- PIP4K2A (phosphatidylinositol-5-phosphate 4-kinase type 2 alpha)
- RASA1 (RAS p21 protein activator 1)
- PTPN11 (protein tyrosine phosphatase non-receptor type 11)
- GSN (gelsolin)
- SPTBN1 (spectrin beta, non-erythrocytic 1)
- EPHB4 (EPH receptor B4)
- PIEZO1 (piezo type mechanosensitive ion channel component 1 (Er blood group))
- TMPRSS6 (transmembrane serine protease 6)
- PON1 (paraoxonase 1)
- MEN1 (menin 1)
- PLA2G7 (phospholipase A2 group VII)
- HBE1 (hemoglobin subunit epsilon 1)
- EPB41 (erythrocyte membrane protein band 4.1)
- MT-TE (mitochondrially encoded tRNA glutamic acid)
- F5 (coagulation factor V)
- NFE2 (nuclear factor, erythroid 2)
- TFRC (transferrin receptor)
- CCBE1 (collagen and calcium binding EGF domains 1)
- CBX5 (chromobox 5)
- TBP (TATA-box binding protein)
- SLC4A1 (solute carrier family 4 member 1 (Diego blood group))
- MYB (MYB proto-oncogene, transcription factor)
- ADIPOQ (adiponectin, C1Q and collagen domain containing)
- TP53 (tumor protein p53)
- EDNRB (endothelin receptor type B)
- SPTB (spectrin beta, erythrocytic)
